# Dent disease 2

Organism: Homo sapiens
Source: Enrichr library Rare Diseases AutoRIF Gene Lists
Set type: genes associated with a disease
Resource: https://amp.pharm.mssm.edu/geneshot/

Genes (16):
CFTR CLC CLCN5 IGF2R INPP5B INPP5E M6PR MAK OCRL PACSIN2 PIP PTEN SCNN1A SCNN1B SCRN1 SETX
